Organism: Homo sapiens
Source: Harmonizome dataset GeneRIF Biological Term Annotations
Set type: biological term
Association: gene-biological term associations from literature-supported statements describing functions of genes
Measurement: association by literature curation

Genes (76):
RASGRP1 ADORA2A SYK CD226 TRPV2 PLCG1 IGHE RICTOR HRH4 TGFB2 CD63 PTK2B ITGAM FCGR3A CCL11 STXBP2 NCR3 LGALS9 GZMK CCR1 STXBP1 NCR1 PLD1 CD300A MIR142
KCNN4 IL33 FCER1A RPSA NCR2 FASLG KLRK1 STAP2 ADORA3 CD48 PRKCD IFNL4 SH3BP2 ENPP3 ELANE IL4 FCGR1A PRAM1 AHR ULBP1 CD244 MS4A2 IL15 PRF1 DEFB103B
CCL26 P2RX1 S100A9 GAB2 S1PR2 MRGPRX2 CAMP UNC13D PRTN3 VAMP8 VSTM1 STX11 ABCC1 IL17RB TGFB1 TAC1 CCL24 VAMP7 MAPK1 DEFB4A MYLK2 KLRD1 RAB27A HNRNPUL1 KLRC1
LAMP1

Gene list: degranulation
